# protein decrotonylase activity

Organism: Xenopus laevis
Source: Gene Ontology annotations
Aspect: molecular function
Evidence codes: IEA electronic annotation; ISS sequence or structural similarity

Catalysis of the reaction: H2O + N6-(2E)-butenoyl-L-lysyl-[protein] = (2E)-2-butenoate + L-lysyl-[protein].

Genes annotated directly (4):
- hdac1.L (histone deacetylase 1 L homeolog): enables, IEA
- hdac1.S (histone deacetylase 1 S homeolog): enables, IEA
- hdac3.S (histone deacetylase 3 S homeolog): enables, ISS; IEA
- hdac8.L (histone deacetylase 8 L homeolog): enables, IEA

Identifier: GO:0160008
Parent terms: is a hydrolase activity, acting on carbon-nitrogen (but not peptide) bonds, in linear amides
Child terms with annotated genes: histone decrotonylase activity (4)
